Organism: Homo sapiens
Source: Harmonizome dataset JASPAR Predicted Human Transcription Factor Targets 2025
Set type: transcription factor
Association: target gene-transcription factor associations predicted using known transcription factor binding site motifs
Measurement: association by computational motif search

Genes (2087):
AKAP17A, TMEM225B, CACNG8, H4C15, CFAP73, OR8I2, API5, DDI2, GABRA1, OR4K17, OR8H2, CYLC2, ITGA10, COPS2, OR2L5, DUXB, OR4Q2, OR6C6, TTC8, CELF5, TUSC3, ZFAND2B, H3C7, TRAFD1, FCRLB,
OPN1MW3, LIPI, GRIA1, GRID2, DEFB114, OR8H3, TRPA1, PTPMT1, ZNF160, TAAR8, SLC38A1, CPNE2, OR4F17, FABP9, TRIM64, PITRM1, TAX1BP1, MAPRE2, NPVF, STRADB, ZFP37, ZNF536, SPTA1, GLMN, PMEL,
OR5AR1, OR2L2, SPATA9, DEFB110, ICE1, PCDHB11, OR5T3, DEFB112, P2RY12, ENAM, RPL38, SCPPPQ1, H2AP, COPS4, CPA4, CPM, SLC44A2, SLC34A2, VAMP7, PP2D1, GPR141, OR8U1, GMNC, SLC15A5, GMNN,
OR10K2, SLC9A4, SPRYD4, MEF2C, BUB1B-PAK6, HYAL4, ADH7, TAS2R10, CATSPERB, SMARCAD1, PLN, OR4K14, TSPAN19, LRRIQ1, FNDC7, KLHL41, SLC13A1, IFNE, GOLGA8T, GOLGA8H, GOLGA8J, CD200R1, FMO4, GPHRA, OR4M2B,
ZBBX, LRRC69, DCN, ABCA10, TRIM49D2, OR4P4, NNT, OR5AL1, OR4N5, CCR2, MRPS35, MMP12, RRH, KRTAP2-2, OR4S2, OR5T1, OR2T11, MRNIP, TM9SF4, OR4F15, PCNX4, TVP23C-CDRT4, OR5D16, OR6C3, DHRS2,
TBX5, OR2T5, TRPC6, TACC1, CDC14A, DNASE2B, HIGD1B, LYPLAL1, COQ5, DOT1L, HTR3E, PDK4, CST8, FGF12, RIPOR1, YY2, ZMPSTE24, ASB11, UBA3, ENTHD1, GOLGA8N, MRPL48, CCDC152, SLC25A46, NIPSNAP3A,
RRAGB, ZNF117, ELMOD1, ERV3-1, OR4C6, ZRANB1, ZFHX4, EYS, ETFBKMT, OR52A1, EVI5, HECA, RBM33-DT, DUSP28, CNTNAP2, PEX7, MSR1, LYG2, SNRPN, IGSF5, SALL4, OR10AG1, UBN2, LRRN3, RNASE9,
MAGOHB, LRRC70, COL14A1, SUGCT, ACSS3, FABP2, OR4K2, PCDHB14, RBMXL2, OMD, THEMIS, PCDHA6, S1PR1, IFNG, CRISP2, VSIG2, OR52J3, CHGA, OR1Q1, EFCAB3, EPYC, ANGPTL3, HTR3B, CRNKL1, OR10A4,
STX19, IBSP, HSD17B2, PIK3C2G, ZNF770, SHROOM3, OR2A7, LYRM9, RGS21, CCDC172, TSLIG3B, OR51A7, SMIM30, TSPAN13, TMPRSS11B, CEP41, PRRG4, DMAC1, OR6C65, CEP290, VCX3B, OR9H1, OR4M1, FFAR4, APOL3,
CYTIP, OR5D18, NECTIN3, ATP6V0D2, OR5AS1, FOSB, CARD8, PNKD, OR4C16, KLRC4, RBM14-RBM4, CASP14, HTR3A, FGB, NMS, SPSB1, TLE2, UBE2E3, ACSM3, FKBP7, NCR1, CDH15, OR2A12, MED12, SLC1A6,
ETFRF1, DNAI7, FAABTP, RFPL4AL1, RFPL4A, WDR76, MFAP1, OR10K1, PDE8B, OR6Y1, KRT24, CLDN12, CYP7A1, OR4N2, CD163, DTHD1, FAM47E-STBD1, HLA-DQB2, RGS1, OR8S1, POSTN, TAAR9, NDNF, GJE1, OR5L1,
DNM3, ZNF124, GPRC6A, CERKL, GRWD1, ARHGEF26, MYH4, POLR1B, NR2F2, RNF20, PGAP4, ANKUB1, EIF4EBP2, RASSF6, OR2L13, OCLN, MTR, SULT1E1, PCDHA10, LPAR4, TRPM8, MFN1, FRMPD4, CR2, APOOL,
SLCO1B3, KLB, MIPEP, CAPN7, DDX60L, DEFB107B, PRKG2, OR4K5, OR5H6, IDO2, GZMH, NEBL, AGR3, HINT3, FCER1A, SFTA2, OR10G7, KCNJ2, SLC26A3, DMXL1, TMEM178A, DORIP1, RBMX, ZNF681, SMU1,
IGSF6, OR1B1, WFDC10A, HTN3, ALG13, LURAP1L, PGC, PM20D2, AP5M1, SPRY1, GNL3, OR52N4, JAK2, UGT3A1, SCN3A, IL36RN, OR2G6, HEPACAM2, PSMC2, OR2J1, ZC3HAV1, SELENOI, ITPRID1, RBM27, CMC2,
OTOL1, STEAP2, GIMD1, CD163L1, TMPRSS11D, PTP4A1, MON1B, POU2F1, TOX4, OR6N1, SORBS3, OR8B8, XIRP2, SGMS2, SPINT4, MYRFL, OR6C2, CYLC1, SLC22A7, DSG4, TAFA2, PSMA7, TMPRSS11F, SRD5A3, SOSTDC1,
PLCL2, TMEM156, GNAO1, BCAP29, TFEC, SEMA4B, PCDHGB7, VAPB, OR10A7, IL22RA2, PCDHB15, OR1C1, GARIN4, CHURC1-FNTB, RPS6KB1, MAP3K19, CYP2C19, TUBD1, DTNA, OR4C13, ASB15, SNX24, STXBP3, MYH8, SLF1,
PRR20E, ZNF596, EFCAB11, TDP1, FUT5, OR4C11, OR52H1, CARD18, OR11H4, SLC9A9, LGSN, DDAH1, DTX3L, RPE65, EHHADH, SLC25A38, PTHLH, TFAP2D, PCDHGB5, IL12B, MEP1A, PHKA1, YPEL2, SMCP, TRIML2,
AICDA, SFRP4, NEDD1, ABCG1, KRTAP21-1, OR2A42, GZMK, GOLGA8B, B4GALNT2, GLB1L3, KRTAP20-4, DNAJB13, AGAP4, MAPK4, P2RY13, CNKSR2, PPIAL4E, WDR7, TCHHL1, CPAMD8, PTPN11, SH2D1A, RPAIN, RPL6, SH3YL1,
OR10H2, KNL1, TEX50, IL18RAP, NGLY1, GPC6, OR56B1, LEMD3, MCU, RHNO1, IFIT3, GKN2, BRIX1, KIFC3, EPHA3, NSUN6, ZP4, SPATS2L, NTNG2, ARL5B, ING3, WDR26, AMPD1, OR4E2, PRSS27,
RNF10, NHLH2, OR2K2, FGG, BCKDK, RNF220, MAGEA4, S1PR3, BICRA, ETNK1, PMF1-BGLAP, TRIP4, TRAPPC3L, PCLAF, NDEL1, ABCB1, CPA5, C6orf89, KIF2B, SLC5A12, ZMAT4, OR4L1, OR2AP1, GOLGA1, GJA8,
SCYL2, CLEC17A, VPS72, FOXC2, DEFB130A, SSU72L6, ZNF519, OR9K2, CUBN, KIAA0408, SRI, TBL1X, NKAPD1, FYCO1, OR5L2, GNG11, PCGF6, GFRA1, CD200R1L, NKAPL, SAMD9L, TRIM6-TRIM34, OR2L3, ERCC1, POLR3F,
OR5I1, GYS2, LUZP2, GUCY2D, ERMP1, CASP1, DMAP1, CXXC4, IMMP1L, LYRM7, CCNG1, LEKR1, TRPC1, CMKLR2, ARTN, SLC38A9, RGS18, ADAMTS13, MC2R, GTPBP1, GIMAP2, REXO2, CLEC3B, IMPG1, SPDYE8,
INVS, TSPAN6, OR8J3, PCDHGA7, OR2M3, GLRX2, ERMN, DSCAM, SPINK14, NUDCD1, ZNF664, OPN5, GPR87, MYPN, MTFP1, TUT7, LGALS9C, LSM6, PFKM, GLRX5, HTR4, PM20D1, GEMIN8, TECTB, OVCH2,
RNF133, AFF1, CRYGS, NAPG, OR10A3, SYK, OR5M3, CSGALNACT2, WDCP, TRIM51G, GOLGA8Q, MGA, PPIG, MUC15, SMR3A, UBQLNL, CLEC7A, AGPAT5, A1CF, GABRG2, MMP10, OR8K1, CLEC2D, NMUR2, PRR27,
CLCN5, CR1, RFTN2, PCDHGB3, TTC39C, KLRC1, ABCC9, NEO1, TAS2R39, GHRHR, PABPC5, FMO3, CSN1S1, CLDN14, TNFRSF11B, GRAMD2B, MIURF, SKA3, PI3, DCTN3, ADAM28, NEUROD1, KRTAP4-9, LOC100996750, COL4A2,
PCDHB13, IL31RA, ITFG1, PRKCH, MGAT4C, CEP128, KRT28, OR4Q3, DRC8, FOXN3, INSL5, CTAGE8, LRRC19, ZNF708, OR9Q2, OR10G3, CHD1L, CA1, SLC16A9, TM4SF4, PCDHB6, CD40LG, CD1E, DYRK1A, LRRTM3,
KRTAP22-2, IL9, IL38, RSPH4A, BAZ1A, SLC2A2, PCDHGA9, STRIT1, TMEM165, SORBS2, OR4A47, RRM2, FBXO45, RNF125, NOX3, PALMD, GULP1, COL28A1, RNF222, EI24, DSPP, NAALAD2, ADH6, B3GNT4, ICOS,
SEC24C, DCBLD1, COLEC10, KLRC2, MS4A3, IGSF23, MCM3AP, MALRD1, MINDY2, CFAP300, CADPS2, GLIPR1L2, DLC1, RTTN, IFT88, ERVV-1, KLHL15, CAPZA2, PROSER1, SCRN3, PCDHGB4, ATXN7L3B, ANGPTL1, ANKRD30B, MRRF,
MPP2, TMC1, BMP4, CDK10, CEP97, TMEM218, USP53, ADGB, MYOM2, SNX7, FDX1, OR4C3, TMEM244, PCDHB3, SOX4, PCDHGA10, IL12RB2, SUMO4, OR6K6, VDAC2, OR6C68, TRPC7, C3AR1, CIRSR, MAGT1,
ANKAR, CARD6, MLANA, TMPRSS4, TMC5, QPCT, GPR65, MRPL15, KLF7, KRTAP19-3, ZKSCAN2, PFDN4, ANKEF1, MRPL54, H2BC4, VWA5A, CFI, AGXT, IFI35, KCTD6, STS, ZIM3, ROCK2, VWA2, DAPK1,
APOH, CCDC7, HTR2A, CD83, FER, TMPRSS15, XPR1, IL17F, KLHL28, ATG10, PRODH2, GNL2, TMPRSS11E, RTCA, ITFG2, TRMT11, OR8G1, SERPINA7, GCG, HAO1, RMND1, TMEM52B, ARRDC3, ZNF718, AKAP1,
CETN3, NAMPT, KIT, OR2A14, YAP1, SLCO1B3-SLCO1B7, OOSP4A, DCPH1, LRRC28, SERPINB3, SERPINB4, CFAP126, ARL13A, TRAK2, TAAR2, VSTM4, CHRNA9, KRTAP17-1, EPGN, COX6A2, AAR2, KERA, PLA2G4A, CLK4, DEFB113,
EXOSC3, GALNT15, ANXA1, DKK2, EYA4, SDC2, CFAP54, UBE2NL, PBX1, NECAP1, TRIM40, KCNMB3, PGAP1, GPR52, EQTN, NR3C1, PDE6C, OR6C4, KRTAP22-1, AWAT1, RASAL2, PNPLA8, OR52E5, LEAP2, CXCL10,
VN1R5, JHY, CPHXL, KRTAP1-4, OR4D6, MFSD11, TFAP2B, APPL2, BAG2, ABCA5, NCK2, SLC39A12, TMTC3, MIER3, PCDHA1, ARHGAP5, CDK7, MNAT1, LECT2, CFAP299, OR14L1, OR8J2, DISP1, REG3A, CAPN13,
OR2AT4, TMEM106B, SUCNR1, OR10Z1, NUP214, ZNF518A, OR10C1, DTD1, OR5M1, PELI2, UNC5C, HOXA6, RETN, SMIM17, CTXN2, OR4K13, SLC31A2, KLF5, PRAMEF17, PLSCR5, MARCKS, MRPL40, MRPL47, OR4D10, SMG8,
PPP1R3A, OR10T2, ARSH, GLRA2, SLC25A41, ZNF431, OR5H1, MTNR1B, SEMA3C, OSTC, FPGT-TNNI3K, IL21, TYR, PARP15, OTOGL, C1D, ZBTB33, RPL17-C18orf32, NOL6, PEX19, TMEM191B, TMEM176A, BTN1A1, OR11H6, ZNF18,
OR5P3, VPS45, NUBPL, IL2, NPIPB3, NPIPB4, METAP2, OR7D4, CYP2C9, SQOR, SMIM35, CHST7, KRT39, IL27, OR4A16, AARSD1, SPECC1, KLRC4-KLRK1, FOXG1, LOC105378220, SARS2, WASF3, FTO, TINAGL1, LIPH,
CDC16, LIPJ, DMTF1, MARCHF7, FMC1-LUC7L2, NCOA7, ZSCAN9, ODAM, ACSM5, ZNF214, KCNJ16, GPRASP1, CEP44, RAB14, MSMO1, EAPP, RNF185, LMNTD1, SEMA4F, PLPPR4, ADAM18, BHMT, SPDL1, AADAC, CDH19,
ICMT, CD82, LYZL1, RIOK3, MROH2A, RAMP2, SLC10A4, PLXNA2, MAGED4, RPL36, LCLAT1, PMPCB, COX7A2, PCDHA8, COG3, LIN28B, RPS27L, LCE3C, AGMO, PSG8, NEIL1, TROAP, SLC7A2, CCDC74A, TIMM50,
TARDBP, AZU1, CENPO, ADRM1, CA3, OR2W3, KCNMB4, JAG1, FFAR3, MLLT3, PARS2, SSBP1, KLRF1, UCMA, SELENOW, ITGAV, STARD3NL, FANCC, OR14J1, DLX1, CHCHD2, GSTA5, SCO1, UNCX, IL15,
MS4A1, OR9I1, MPV17L, TRIM22, CLPSL1, MSRB3, GPA33, METTL2B, NDUFA8, ASB14, NBPF19, IFNAR1, VANGL2, CRYAB, PTPRQ, OR7C2, CDKL4, L3MBTL1, ASB4, FAM240A, FKBP14, HLA-DMB, CDC42EP3, FAM204A, OR13G1,
DCD, GLRB, NFATC4, ACY1, PCDHGA3, HESX1, RPL4, HDAC1, DEFB119, FUNDC2, ACAD10, AGBL5, BPIFC, ADAM20, CEACAM21, CREB5, XPOT, RNASEL, IQCB1, CENPF, MACC1, REPIN1, CDC73, SLCO1B1, HMSD,
NME9, DUSP12, IQCJ, KRT23, UGT1A3, TMEM176B, COL4A6, COL4A5, TAS2R9, MYH15, ZNF585A, TMEM126A, MYH1, EIF4H, BRD3OS, GGA1, NAT9, RAPGEF3, CHMP6, OR7A5, GFRAL, APBB1IP, GABRR2, NPFFR2, ZNF620,
KRT222, EHF, GLYATL3, CNBD1, PRKG1, PMEPA1, IFI16, PLGLB2, CLCA4, BCAS4, ZBED3, NUP133, GABRG1, IL33, CD101, SNX12, ZNF619, CTIF, DHRS9, RNASE7, ERC2, BRINP2, TNFAIP3, DEFB106A, OR13D1,
ARHGEF10L, SERF1A, SERF1B, ADAD1, NEU3, BCS1L, CUTC, ATP11C, TRPS1, CFHR3, OR7C1, CSDE1, CXCL11, OSTN, ZNF444, RPS8, PRXL2A, MARCHF9, DEFB130B, SSU72L5, SPATA31F1, SLC38A12, FTCDNL1, PSMB1, COBLL1,
HFE, PAGE5, DBR1, EED, POLN, APBB2, PSKH2, WDR41, PIH1D2, FBXO38, PAG1, ZNF670, PRSS56, ZFP69, SLC24A4, DCAF8L2, ZNF292, SAYSD1, WFDC11, RAVER2, ANKRD44, VLDLR, PLXNA4, CMTR1, HAUS3,
HSD3B2, UGT1A5, CRB1, FCGR1A, CTR9, RBBP5, MTMR9, RB1CC1, PRPSAP2, SEPTIN14, MRPL58, RARS1, GALNTL6, PITPNC1, ASXL3, HSPA4L, LHX8, EMB, AFF3, FERMT3, OR2M2, ABCB5, TEAD1, TEX15, ALMS1,
BPIFB6, EVA1A, ZNF2, MPZL3, CELA2B, ACSM4, IPO5, PAQR3, PPFIBP1, FSTL5, SULT1C3, DBF4B, POLM, DEFB105B, FBN2, CPLX4, MPG, OR2G3, TPX2, MAGED2, WWTR1, ELK4, ZNF235, ARHGAP11B, ASPN,
ZNF107, OR4K1, GLYAT, TPBG, SLC35G1, TRIM13, DHDH, LCE1F, OR11H7, EDA, RALGPS2, NKX2-2, PCDHB12, ARID2, FBXW10, NPIPB11, OPN3, OOSP1, PBRM1, PYROXD1, RNF180, TRIM49C, OR51M1, PAPOLG, HRNR,
CLDN17, AK5, H3-3A, H4C7, CSNK2A2IP, LRIF1, FKBP1B, MGP, IL26, ELP4, WDR11, FANCB, HOXA4, SMIM19, RIPPLY2, DCTN6, LRRK2, PCDH10, CCL18, FIBIN, UTP14A, ARPP19, OXSM, OR10R2, CYSLTR1,
LAPTM4A, BTNL2, ARHGAP24, FLVCR1, OR2T12, TAF7, OR13A1, TYRO3, SEC11C, USP30, TRPM3, KIAA0825, TJAP1, OR10G9, AMACR, LANCL2, OR4C45, ABRACL, TMEM167B, RNASE3, TENM3, CACYBP, FBXL15, CLCN3, LMBRD1,
FCRL5, DLAT, DRAM2, ASB18, ZNF41, LMO1, CASP4, ZNF462, ZEB2, OR8A1, TIPARP, TAS2R7, TAS2R3, ANGPT2, OR4N4, IFIT1, MYOT, SLC11A2, KRTAP15-1, ARFIP1, TNPO1, CFC1, OR52E1, DOK5, PRR23D2,
MOSPD2, UFL1, GPR34, RTRAF, GET1, PPP4R3C, LINC02610, ZNF892, FUBP3, TMEM252, OR5B2, PHLPP1, MTUS2, TLR10, SEMG1, OR7G2, MMP1, MYCN, TNMD, NLRP4, DEFB127, OR5A2, SPAG6, IL18R1, MYO1B,
GTPBP8, GLIS3, HAUS2, OR12D2, ATP1B3, LRRC57, CRISP3, TNFSF15, TRO, TXLNB, CSRP3, LDHB, PLEKHG7, OR5P2, MBNL2, KBTBD11, RAB44, IFT22, SLC25A16, LIX1, DTX4, TBX6, AASDHPPT, NPIPB8, CSF1,
SHPRH, RGMB, TMEM106A, SNU13, PCNX1, PPP1R2C, DLGAP5, ZNF674, COL5A2, BDNF, NUDT19, TDRKH, WASF2, OR5K3, ZCCHC8, PRPS1L1, FASLG, SLC18A1, SCHIP1, SLC35F4, ALDH1B1, MUC7, PAGE2, POLR3B, HOOK3,
RNLS, TCEANC, CTNNA3, PREX2, RAP1B, MANSC1, NPAT, KRTAP21-2, OR2T10, OR8H1, AZIN2, PLGLB1, NOP56, OR10G4, MEST, WNT5B, PCDHGA12, CNDP2, BSPRY, DEFB105A, TDO2, NCR2, SPATA6L, HYDIN, TTLL3,
AOX1, HEPH, LEFTY1, PRODH, ZNF554, LCOR, SDCBP, ARSF, PBOV1, MT1HL1, HNRNPA1L2, FETUB, FAM131A, NME5, CABS1, OR5K2, SEZ6, KIAA1586, IMMT, ST13, LRGUK, ATM, ATP13A5, PCDHA7, CCDC81,
NPHP1, OR4F6, NT5C3B, DEPTOR, IL5, PLEKHA6, OR6K3, SLAMF7, UTS2, TMED7-TICAM2, CNGA3, KIFAP3, ZNF705B, MFSD1, GAPT, OR52E6, USP43, OR2T6, STATH, BORCS7, NAXE, KMT5C, H3C13, DEFB109B, PPIAP39,
WASH8P, VMA22, OR56B2, AZIN1, CTSV, PCDH18, OR8B12, SBDS, KRTAP19-4, SULF1, NBPF4, CHRFAM7A, UGT3A2, ACTR10, FZD2, ANKRD33, UBR1, DNAJB6, FGF7, PHF5A, PPP2R3C, DIRAS3, OR2J2, MRPL50, COQ10B,
ENPP4, OR8D2, ANXA10, C1QTNF2, NTPCR, ZNF728, OTOA, CIMIP7, HEMK2, ITGAD, CFH, TTC23, FBXO16, ADGRL2, WDR17, CLEC1B, SMARCC1, SERPINI2, DMRTA1, TTC21B, ZNF595, ANKS4B, CCDC179, LMOD3, TRIM55,
SPATA7, SPINK8, HAVCR1, SLC6A15, RNASE12, OR5H15, DYNC2LI1, KLRB1, KLHL8, KRTAP19-5, OLR1, ACRV1, HYLS1, DYTN, KRT18, TECRL, QSER1, MIPOL1, NDUFAF5, GEMIN2, KCTD4, IFT54, DPH6, PRC1, NLRP11,
KRTAP4-8, PCDHGA11, SPAG5, UBASH3B, ADCYAP1, XTBD1, OR5M11, SLC39A14, SLC35B1, ZNF691, OCSTAMP, PKN2, OR52B4, CA13, OR4C15, ARPP21, OR1L3, SENP5, SAMM50, KRTAP4-11, OTUD6B, TNFSF11, CSTL1, CCNB3, CASP8,
KRT20, THAP5, RCBTB2, OSBPL1A, FPR1, RAB43, PCDHA4, SAXO1, RRAGA, PCDHB16, LTBP1, FIG4, SERTAD4, PYDC2, VIM, DSG1, ESM1, PIK3C3, HOXC4, TEK, TLR4, STK26, FURIN, ZFP2, RBM46,
ASIC5, MRPS30, ARL14EPL, NOSTRIN, RPS7, AP1AR, CWC22, GPX3, OR10H4, H2AC25, KICS2, MPIG6B, MTLN, KDM4F, SPATA31G1, ITGA4, PHACTR1, DHRS13, PEX11G, OSBP2, CNOT12, CXCR5, TBK1, FZD6, ERP29,
KRTAP9-7, ZC3H11B, IL23R, SCN8A, FABP7, OR2J3, CRISP1, ZNF17, TXLNA, PAK4, UGT2A2, ARHGAP18, SMC6, VN1R2, KYAT1, VEGFD, GPC3, PLD3, CDCA4, HSFY2, KRTAP8-1, UCHL1, SCTR, MUC21, WDR54,
KIF20B, KDM3A, PIGA, PA2G4, RUNX1, IQCF5, SCYGR2, ITGA1, SIRPA, PHF3, OGT, WDR49, CLRN3, SMAD5, OR3A1, EXOSC2, PELO, LCE2C, MAVS, SLC19A3, PRCP, DEFB126, OTX1, MARVELD2, SRPRB,
CMSS1, NR4A2, GRPR, TAS2R13, FN1, BRI3BP, FCGRT, GPR21, CCDC141, PXDNL, NXPE1, AMBN, PLCB1, PCBP2, BPHL, SOCS4, PTN, LDB2, PANK1, PHB1, CHMP7, FOXN2, KRTAP3-1, PDHA2, RFPL4B,
SCN1A, NOBOX, PRSS38, CHCHD7, BBOX1, THNSL1, OR52K1, PCDHGA5, ZC3H6, ADAM2, POU1F1, CXCR4, KLHL5, HSD17B12, HSD17B13, ZNF546, GP2, HVCN1, RPA3, ACBD7, BMX, TMEM150B, ZKSCAN3, GLTPD2, AKR1A1,
GSTO1, LARP1B, KCTD3, KCTD5, FAM171B, COMMD3-BMI1, OR4E1, NABP1, NDUFB5, GORASP2, MMP27, SPINK13, NPIPA5, FAM229B, VPS26A, OR51L1, MROH2B, PLAG1, RDH12, TNFAIP6, TNIP3, FSD2, TAS2R8, ZNF880, GABRA2,
SLC30A6, MBD3L5, ZBTB40, OSGIN2, IRAK2, PCDHB8, SLMAP, FGL2, SACK1B, KDELR2, STK17A, UQCRC2, TMEM144, P2RY1, DDX46, SLFN12, ERI1, VMA21, SP140, UBXN4, MYH10, ARHGEF33, PRRT1, DERA, OR2L8,
CNTN1, GPSM2, F8, VSIG1, TRIM49B, BCO2, HSPA4, RPN2, ZNF608, COMMD4, JADE3, GPR32, PRRC2C, TCIM, ATOSA, GARIN1B, PABIR3, KDM1A, FUBP1, SAMSN1, SPATA18, WDR19, HSD11B1, F13B, DAPL1,
FCRL4, MAT1A, DAAM1, MAPKAPK5, TTC14, SH3GLB1, RPS26, CHURC1, SERPINB11, COPS7A, NXNL2, NSUN4, PTPRZ1, OR6C74, ZNF816-ZNF321P, SLTM, TMEM181, DEFB116, TIGAR, FAM47B, OR10W1, SUN3, OR56B4, DNAJB4, LRRC39,
LRRC31, HSFY1, CENPI, ZNF765, ITPRIPL1, STK35, BRPF3, NRXN1, MTAP, LCN15, TGFBR2, MBTPS2, GNAT3, ROBO2, PIBF1, GPR22, DMRTC1B, ZNF816, DOLPP1, TNK1, PAICS, USP25, LCE1A, OR6C76, RBM11,
USP17L11, IFNA1, TMEM14B, AKAP9, ZNF99, FRMD7, MRPL1, TMEM232, TVP23B, GPR82, RBMS3, PKHD1, TYW1, THBS1, IARS2, CWC27, KRT80, OTOR, SPRY3, RRS1, PLPP6, MRTFB, PATJ, GASK1B, TEX46,
SPICP3, IL24, DCT, OSTM1, OR5W2, DAZL, DTWD1, NDUFA12, ZWINT, ATXN1L, NR2E1, FAM227B, LYZL4, ADRA1B, TGM3, MRGBP, NR2F1, CCDC83, SGCA, SLC39A13, SLC44A1, C1GALT1C1L, TBC1D8B, PPIAL4D, PPIAL4G,
PARM1, SPRR1A, RNPC3, NXT2, ZNF713, CHGB, EHBP1, ANKRD22, GLCCI1, CD274, MAP1LC3C, CDK8, AKR1E2, TLR7, GKN1, CDSN, ADPRH, ATF7IP, PCDHGC3, RNF182, TWNK, PPIAL4H, TRIML1, OR2C3, TRIM4,
CAB39, GSTA3, SLC4A4, PLCL1, FSHB, ZNF331, CNGB3, SORCS3, SERPINA9, ANKFN1, HTN1, CTTNBP2NL, SUPT16H, EFCAB9, EFCAB5, OR10J5, CLPS, USP17L1, USP17L4, TUBAL3, OR51I2, PSMD9, LPL, NLRP1, WDR20,
SLC25A24, COPB2, NPR2, POLR1E, FAM110B, GAP43, NEMF, KYNU, RGPD1, SPNS1, BIRC3, MNS1, MID2, SNAP23, DSG2, ZNF106, LARS2, TGIF2LY, TGIF2LX, CASP3, RPAP1, THAP6, ARHGEF7, ZNF280A, ZBTB17,
TAF6L, PRKCI, PRKCB, EGF, GLIPR1L1, DNAL1, GTF2E2, VDAC3, OR6F1, RAB6D, CHMP1B, BCL2A1, BTG4, ASXL1, HMGB4, HOXA1, CLEC4M, KCNF1, OR2AK2, PDXDC1, CST9, OR6P1, TMCC2, OR6C75, ZHX2,
GNG5, FZD1, DDX5, PRR5L, MSTN, MMP2, LRIG3, FAM114A2, RNF141, CDC20, TCN1, SNX10, KRTAP13-2, SGCD, SNRNP70, EXOC4, SPTSSA, VCX, USP13, TGFBR1, TJP1, SENP8, CXCL9, OGN, MFAP3,
MBD3L2, HADHB, CCL7, UGT1A7, LRRTM4, CST9L, LNP1, ARHGEF4, SUPT6H, YTHDC2, IFNA8, PVRIG, DNAI2, OR2A5, RTCB, NIPA1, OLAH, C1QTNF3, FAM186B, KRTAP6-1, PPM1A, TRIM38, DUSP5, FKBP4, TMOD4,
TMOD1, TOMM70, TMEM94, VXN, HOATZ, EPCIP, SNRPD2, PSG5, ANKRD53, MRAP, ARG2, OR7E24, UBQLN2, CERS4, KRTAP20-3, CDC5L, NSUN7, GPR45, USP32, ASL, CHIA, GALNT1, DEFB125, NEUROD4, CD38,
FAT4, OR4C46, PPP4R2, OR8K5, ABCC1, RTP1, TMC2, VCL, CTPS1, RAB3IP, WWC1, OR6A2, UBE2F, LRRC2, CNN2, PSMC6, ELSPBP1, MYBPC1, RWDD1, ADGRG4, EHD2, BNIP1, ARK2N, RNF215, GRHL3,
SRSF8, PDILT, PEX5, POMP, TNFRSF17, CD79A, FGGY, MAK16, OVOL2, PRPF38A, JADE2, TENT2

Gene list: GSX1
Link: https://ncbi.nlm.nih.gov/gene/219409
